# PMC3102668-pone.0019774.s021.xls-LT4 Vs LT3-up Regulation-Pig Gene Symbol

Organism: Homo sapiens
Source: Enrichr library Rummagene signatures
Set type: gene sets mined from supplementary tables of open-access papers
Resource: https://rummagene.com/

Labelled up (15):
AKR1B1, CACNG1, CAV1, CD34, CDH5, CKM, DCN, EGF, ENO3, MAPK12, MMP14, MMP2, PFKM, PSME1, SFRP4

Study: PMC3102668
